Anaplastic Ependymoma
Homo sapiens, Enrichr library DisGeNET

Set type: genes associated with a disease
Resource: https://www.disgenet.org

Genes (20):
BCL7C, CDKN2A, EPHB2, FOXJ1, GDNF, GSTP1, IGFBP3, MEN1, MGMT, NOTCH1, PDGFA, PTEN, RAB3A, RTBDN, SMARCB1, TIMP3, TNC, TNKS, TP53, ZNF668
